# GOBP_REVERSIBLE_DIFFERENTIATION

Organism: Homo sapiens
Source: MSigDB 2026.2.Hs, GO biological process

reversible differentiation

Members (7):
MIR1-1, PDGFB, OLFM2, MIR221, MIR182, MIR214, MIR145

Exact source: GO:0090677
